Transcription factor: SP7 (Sp7 transcription factor)
Species: Homo sapiens
Database: ChEA3 tissue library, endocrine glands
Content: genes co-expressed with the factor in samples of this tissue

Co-expressed genes (300):
CTSG, GP1BB, PLEK, PPBP, RGS18, RAP1B, LY6G6F, GP9, OR14L1, PF4, TREML1, CRYGD, CLEC1B, RP4-620F22.3, RP11-208C17.4, BIN2P1, LINC02694, NAT8B, BPIFB3, GP1BA, RP11-58H15.3, SPDYE4, CRYGEP, MYL12BP3, FXYD6P1,
TRGV6, LEFTY1, TRAV8-5, SLC35D3, RAP1BP3, PPBPP2, CRYGFP, PTCRA, RP11-122L4.2, RAP1BP1, PDLIM1P1, TREML4, CMTM5, RP11-690C23.3, SNRPGP3, RP5-1055C14.6, BRIX1P1, RP11-707G14.8, MPIG6B, RP11-142C4.5, RP11-347C12.8, TSPAN32, GLYATL1P1, RPL7P4, P2RX1,
RAB33A, SELP, GSTM2P1, RPL35AP15, LYPLA1P3, RP11-467M13.2, RP11-680G24.1, ITGA2B, BIN2P2, RP11-589F5.4, CLIC4P3, RP11-402P6.15, RP11-690C23.5, PRUNE1P1, ACTP1, RP11-632K21.3, ACTBP12, PROK2, RP11-139G7.1, RP11-320A16.1, CGB3, LY6G6D, RP11-478H16.1, AC004837.3, NHP2P2,
TUBAL3, SLC22A16, PF4V1, NCR3, PSMA6P2, FERMT3, RP11-249L21.4, DAMA-236L13.19, RP11-452J6.2, FAM86GP, PSMB7P1, BTK, HMGN1P37, RP11-747H12.5, RAP1BP2, CTD-2244C20.1, CTD-2345M20.2, CD40LG, TRBV8-2, ACTG1P16, RPL30P15, AKR1C7P, MFNG, ANKRD26P1, DDX6P2,
TBXAS1, PROS2P, RSU1P1, RP11-151G12.2, RP11-577H5.1, TUBB1, RPL6P21, CTD-2158P22.4, RP11-435I10.3, TRIM40, SPX, RP11-115D7.3, VDAC1P5, DYNLT5, SLFN14, HTR2A, UBE2V1P1, GYS2, TRBV7-4, ALOX12, CCNHP1, RP5-1132H15.2, RP1-97D16.1, RP3-452M16.1, ATP5PBP4,
BIN2, NAT8, RP11-561N12.1, CYP2F2P, AC097523.3, EFHC2, ATP5PFP1, RPL12P6, RP11-133L14.2, ATP5PBP2, RANP7, RPSAP42, TNF, PGBDF, FMR1NB, RP11-536C10.13, LIMS1, RP11-578F21.9, SPDYC, SEPHS2P1, TRBV7-3, RP11-97C18.1, SUCLA2P1, CDC42P2, EIF3KP3,
TM6SF1, PAPSS1, ADH5P2, RP4-560B9.4, CCNG1P1, AC138645.1, PSMC1P12, CNTNAP3P5, RP11-368M16.6, RP13-258O15.1, RP11-344P13.3, FAR2, GFI1B, ABHD17AP5, PSMA6P4, CD69, VPS35P1, IFITM9P, IL6STP1, ST13P6, AC006033.22, SPNS3, MPL, RSPO2, DAPP1,
PGAM1P12, HNRNPA1P28, AC015849.14, RP11-274J2.1, RP11-798K23.5, ICAM2, SLC25A3P2, ASNSP4, RP1-130G2.1, XRCC6P5, TUBA8, CD244, RP11-486O13.5, RP11-274J15.2, TPM3P6, MROH5, DPEP2, RSU1, GBP7, CTC-512J14.5, LGALS12, SAXO6, INKA1, UBE3AP2, XCL2,
RP11-214N16.2, RBPMS2P1, SLC25A5P7, NACAP2, RRM2P3, CBX3P3, NPM1P41, IFNB1, BX255923.2, RPL10P14, OR1R1, NACAP7, PSTPIP2, RP5-961K14.1, RP11-46H11.2, PPIAP7, CTD-3199J23.6, RP11-666O2.5, RPL17P2, CTBP2P6, RP11-137D19.1, AKIRIN2P1, AC013429.4, RP5-984P4.1, RP11-756G12.1,
OR10G9, RP11-442P12.2, ILK, CTD-2057J6.2, RP11-474L11.3, RPS23P3, RP11-693J15.3, SLC25A5P4, ZNF317P1, RP5-1189B24.1, OR7E41P, LYPLA1P1, ELOCP3, RP11-575C1.1, RP11-701P16.3, RP1-172N19.4, FXNP1, LTA, RP11-348M3.2, ZNF733P, MKRN4P, RPL9P31, RP11-1074O12.1, RP11-348H3.2, GNG5P3,
MYL12A, PPIAP24, PSMA6, ANGPT1, RP1-161C16.1, CDC27P2, RPL7AP12, ACTG1P23, ELOCP18, RBMXP1, CNN2P7, CTB-1I21.2, RP11-584P21.4, CST7, TXNP3, C11orf21, UBE2WP1, TXNP4, AMD1P2, CFAP45, CLIC1P1, CDC42P4, TPM3P2, RP11-346M5.1, CTD-2545M3.6,
MRPL3P1, RP11-77G22.2, TAF7L, NMD3P2, PGK1P2, KCNH7, UBE2V1P9, RAB27B, RHCE, DYTN, AC093106.6, RHEBP2, FAM81B, RP11-463C8.5, AC092646.2, RSL24D1P3, RPS4XP18, LRIT3, RP11-777B9.1, RPL7L1P4, RP11-432I13.6, GSTM5P1, RP11-319C21.1, U40455.1, PHB2P1
